muscles
Homo sapiens, Harmonizome dataset GeneRIF Biological Term Annotations

Set type: biological term
Association: gene-biological term associations from literature-supported statements describing functions of genes
Measurement: association by literature curation

Genes (120):
- ABCB1 (ATP binding cassette subfamily B member 1)
- ACE (angiotensin I converting enzyme)
- ACTA1 (actin alpha 1, skeletal muscle)
- ACTC1 (actin alpha cardiac muscle 1)
- ACTN3 (actinin alpha 3)
- ADRB2 (adrenoceptor beta 2)
- AKT1 (AKT serine/threonine kinase 1)
- ALOX15 (arachidonate 15-lipoxygenase)
- ANGPT2 (angiopoietin 2)
- ANKRD1 (ankyrin repeat domain 1)
- ANKRD2 (ankyrin repeat domain 2)
- ANO1 (anoctamin 1)
- AQP4 (aquaporin 4)
- BMP2 (bone morphogenetic protein 2)
- BMP4 (bone morphogenetic protein 4)
- CAPN1 (calpain 1)
- CAPN3 (calpain 3)
- CASP3 (caspase 3)
- CCL19 (C-C motif chemokine ligand 19)
- CCL21 (C-C motif chemokine ligand 21)
- CCND1 (cyclin D1)
- CCR7 (C-C motif chemokine receptor 7)
- CD28 (CD28 molecule)
- CDKN2A (cyclin dependent kinase inhibitor 2A)
- CFL2 (cofilin 2)
- CHRND (cholinergic receptor nicotinic delta subunit)
- CLCN1 (chloride voltage-gated channel 1)
- CNBP (CCHC-type zinc finger nucleic acid binding protein)
- COL6A1 (collagen type VI alpha 1 chain)
- COL6A6 (collagen type VI alpha 6 chain)
- CS (citrate synthase)
- CSF1 (colony stimulating factor 1)
- CSRP3 (cysteine and glycine rich protein 3)
- CTHRC1 (collagen triple helix repeat containing 1)
- CTSB (cathepsin B)
- CTSL (cathepsin L)
- CX3CL1 (C-X3-C motif chemokine ligand 1)
- DEFA1 (defensin alpha 1)
- DMD (dystrophin)
- DTNBP1 (dystrobrevin binding protein 1)
- DUX4L1 (double homeobox 4 like 1 (pseudogene))
- DYSF (dysferlin)
- ENDOG (endonuclease G)
- ERVW-1 (endogenous retrovirus group W member 1, envelope)
- ETV1 (ETS variant transcription factor 1)
- FHL1 (four and a half LIM domains 1)
- FLNA (filamin A)
- GLA (galactosidase alpha)
- HDAC6 (histone deacetylase 6)
- HLA-DRA (major histocompatibility complex, class II, DR alpha)
- HLA-E (major histocompatibility complex, class I, E)
- HMGCS2 (3-hydroxy-3-methylglutaryl-CoA synthase 2)
- HSPA5 (heat shock protein family A (Hsp70) member 5)
- IGF1 (insulin like growth factor 1)
- IL6 (interleukin 6)
- INS (insulin)
- IRF2BP2 (interferon regulatory factor 2 binding protein 2)
- KANK1 (KN motif and ankyrin repeat domains 1)
- KCNJ18 (potassium inwardly rectifying channel subfamily J member 18)
- KCNJ5 (potassium inwardly rectifying channel subfamily J member 5)
- KIF21A (kinesin family member 21A)
- LEPR (leptin receptor)
- LMNA (lamin A/C)
- LRP6 (LDL receptor related protein 6)
- MAPT (microtubule associated protein tau)
- MBNL1 (muscleblind like splicing regulator 1)
- MIR503 (microRNA 503)
- MMP2 (matrix metallopeptidase 2)
- MMP9 (matrix metallopeptidase 9)
- MUSK (muscle associated receptor tyrosine kinase)
- MYBPC2 (myosin binding protein C2)
- MYH13 (myosin heavy chain 13)
- MYH15 (myosin heavy chain 15)
- MYH7B (myosin heavy chain 7B)
- MYH9 (myosin heavy chain 9)
- MYO18B (myosin XVIIIB)
- MYOG (myogenin)
- NFIB (nuclear factor I B)
- NOG (noggin)
- NOS1 (nitric oxide synthase 1)
- P2RX1 (purinergic receptor P2X 1)
- PDLIM3 (PDZ and LIM domain 3)
- PDLIM5 (PDZ and LIM domain 5)
- PHOX2A (paired like homeobox 2A)
- PHOX2B (paired like homeobox 2B)
- PITX1 (paired like homeodomain 1)
- PTGS1 (prostaglandin-endoperoxide synthase 1)
- PTGS2 (prostaglandin-endoperoxide synthase 2)
- RBP4 (retinol binding protein 4)
- RHOA (ras homolog family member A)
- RIC3 (RIC3 acetylcholine receptor chaperone)
- RNR2 (RNA, ribosomal 45S cluster 2)
- RYR3 (ryanodine receptor 3)
- SCN4A (sodium voltage-gated channel alpha subunit 4)
- SOD1 (superoxide dismutase 1)
- SOD2 (superoxide dismutase 2)
- SP1 (Sp1 transcription factor)
- SRF (serum response factor)
- SSPN (sarcospan)
- SYNC (syncoilin, intermediate filament protein)
- SYNM (synemin)
- TBC1D4 (TBC1 domain family member 4)
- TERF1 (telomeric repeat binding factor 1)
- TGFB1 (transforming growth factor beta 1)
- TIMP1 (TIMP metallopeptidase inhibitor 1)
- TIMP2 (TIMP metallopeptidase inhibitor 2)
- TNNT1 (troponin T1, slow skeletal type)
- TNNT3 (troponin T3, fast skeletal type)
- TOR1A (torsin family 1 member A)
- TPM2 (tropomyosin 2)
- TSLP (thymic stromal lymphopoietin)
- TTN (titin)
- TUBB2B (tubulin beta 2B class IIb)
- UCP3 (uncoupling protein 3)
- VAPB (VAMP associated protein B and C)
- VDR (vitamin D receptor)
- VEGFA (vascular endothelial growth factor A)
- VEGFC (vascular endothelial growth factor C)
- VEGFD (vascular endothelial growth factor D)
- ZEB2 (zinc finger E-box binding homeobox 2)
